# inner mitochondrial membrane protein complex

Organism: Dictyostelium discoideum
Source: Gene Ontology annotations
Aspect: cellular component
Evidence codes: IBA biological aspect of ancestor; ISS sequence or structural similarity

Any protein complex that is part of the inner mitochondrial membrane.

Genes annotated directly (2):
- DDB_G0268478 (UPF0041 family protein): part of, IBA
- dnajc19 (mitochondrial import inner membrane translocase subunit 14): part of, ISS

Further genes annotated to more specific terms (16):
- DDB_G0270196 (NIF domain-containing protein)
- DDB_G0270412 (hypothetical protein)
- DDB_G0283049 (hypothetical protein)
- DDB_G0283865 (hypothetical protein)
- DDB_G0284249 (peptidase M41, FtsH domain-containing protein)
- DDB_G0286429 (hypothetical protein)
- DDB_G0286541 (hypothetical protein)
- DDB_G0287825 (hypothetical protein)
- DDB_G0291892 (hypothetical protein)
- grpE (molecular chaperone)
- phbB (hypothetical protein)
- rcaA (peptidase M41, FtsH domain-containing protein)
- romo1 (reactive oxygen species modulator)
- timm10 (mitochondrial import inner membrane translocase subunit 10)
- timm16 (mitochondrial import inner membrane translocase subunit 16)
- timm17 (mitochondrial import inner membrane translocase subunit 17)

Identifier: GO:0098800
Parent terms: is a membrane protein complex; is a mitochondrial protein-containing complex; part of mitochondrial inner membrane
Child terms with annotated genes: PAM complex, Tim23 associated import motor (3); TIM23 mitochondrial import inner membrane translocase complex (8); m-AAA complex (2); mitochondrial prohibitin complex (1); mitochondrial inner membrane peptidase complex (1); TIM22 mitochondrial import inner membrane insertion complex (2); MICOS complex (1); uniplex complex (2)
